Organism: Homo sapiens
Source: Harmonizome dataset Pathway Commons Protein-Protein Interactions
Set type: interacting protein
Association: protein-protein associations from low-throughput or high-throughput protein-protein interaction data
Measurement: association by data aggregation

Genes (685):
CCT6A, XRCC6, CYCS, SPTAN1, MNAT1, ACVR1B, SERBP1, BRD4, S100A8, CNPY2, DSC1, PCBP3, SLK, RPS3A, NSUN2, GYS1, NIP7, PKMYT1, AGTPBP1, PDE4DIP, DDX21, MAPK9, GLRX3, RPS4X, ALDH3A2,
EEF1G, ARG1, RPL37A, THOC2, CALR, ULK3, RPL27A, CDK5, RPL3, TP53BP1, DCD, PPIH, DSTN, HNRNPU, HNRNPDL, EIF3G, PRMT1, SPTBN1, CAMK2G, EIF3H, HSPA9, DYNC1H1, PTPN18, NUAK1, TMEM94,
HSPA8, SPR, MAP1B, EIF3A, EIF4G1, SURF4, PAFAH1B1, RPS6KA4, LYN, TUBB, TMX1, YWHAQ, EIF3D, TBCA, ANXA2, SOS1, CKAP4, KLB, EIF3F, OTUB1, TAB2, MARK1, PABPC1, LARS1, SNRPD2,
RPS25, ILF2, TMED2, DHCR7, DYNC1LI2, RPL24, MTHFD1, PLK4, STK4, ATAD3B, FLG2, KPNB1, BTK, NLK, SSB, HDAC1, NEK9, RPS6KA2, KRT8, GFPT1, DYNC1LI1, TUBA1B, ECHS1, JUP, HNRNPA1,
MYH9, MAPK6, PSMD12, NPM1, SNRNP40, ILF3, CDK7, RPL13A, CNKSR2, GPRC5A, NUCLEOLIN, CAMK2B, RCC1, AURKB, HNRNPUL2, RPS19, RPS10, DOK2, TPR, STK16, HARS1, MSH6, RPL19, KRT16, TEAD3,
PRPF4, ACTL6A, MAPK1, ACTN4, KARS1, RPS16, KRT77, STAU1, CSNK2B, WEE1, ADCK1, ACVR2B, UCHL1, MAP4K2, TGFBR1, DLST, HCK, ANAPC5, C2CD5, RPS2, RPS29, AP2B1, CDK1, PSMC6, DNAJC10,
MYL6, MACF1, MAP3K5, G3BP1, RPS20, SRPK1, CSNK2A2, PIP4K2C, YBX1, RPS15A, HACD3, XRN2, RPS3, HTATSF1, YES1, MYBBP1A, IARS1, ELAVL1, SNRNP200, ALDOA, POLR1A, SNRPE, DDX5, AAK1, RPS23,
MET, ACACA, IDS, RPS6KA6, ATF2, CCT4, PCBP1, NCOR2, BUB3, RAD50, IPO7, SORD, SNRPA1, SF3B2, EZR, GSE1, RAN, ACP1, CHMP2A, SGPL1, ALPK3, QARS, PIGK, EPRS1, CBR1,
PRKD2, HNRNPD, TIAM2, SET, PRKCD, SEPTIN4, PDE4A, STRAP, PDIA4, ATP5F1C, RPL23, PTBP1, KRT4, GOT1, RPL6, EIF3L, SACK1H, ACVR1, RPS14, NQO2, TYMS, ABL2, MLEC, DST, GOLGA4,
RPL7, CHLSN, ACTB, ACOX1, GAK, RPS21, PRKCA, SF3B4, HSP90B1, PRDX1, CLU, SRP9, PRKCB, SF3A1, RRBP1, TRIM28, VCP, CAT, APOB, RPL31, DSP, HRNR, GTF2I, CDC5L, EIF3C,
RPL7A, RPS6KA1, CMPK1, RPS28, IKBKE, KRT9, CAMK1D, RPL22, FLNB, GRWD1, PPIA, SYNCRIP, TRAF6, CDK12, MAP3K1, ACAT1, FLNA, SF3B1, MELK, EEA1, CCT3, FKBP3, SIK3, AHNAK, DDOST,
HSP90AA1, SERPINB12, PDPK1, KRT18, MAP3K11, RPL23A, MVP, NEFM, PRKAA1, CALCOCO2, HSPA4, HMGB1, IKBKB, LARP4B, GAPVD1, KRT1, BCAP31, EIF3M, MAP3K4, HNRNPC, EPPK1, TGM3, PRKAG1, TNPO1, LIMA1,
GSN, PSMC2, KRT19, HDAC6, LYAR, H4C6, TEC, NUMA1, MARS1, HNRNPH1, NAT10, EIF3E, SHC1, RUVBL1, HNRNPF, CSNK1E, SPEG, PRPF8, RPN1, TNKS, RAP2A, RPS7, PSMD1, CAMKK2, PRPF19,
PSMD13, LIMK1, MYT1L, RPSA, GSK3A, KRT10, MDN1, TAOK3, COPB2, PSMD6, SUB1, ALB, MAP3K2, PRKAB2, RANBP1, GRAMD1A, SMC4, WWC1, RPL17, RACK1, PSMA7, PRKCQ, KIT, ENO1, SMARCA4,
RPL35A, CDK9, RPL13, MAPK3, PRKAA2, CTNNB1, CSNK1G3, TMED10, GCN1, TAOK1, KRT78, KRT2, AZI2, RUVBL2, KRT17, EMC1, NEDD4, HNRNPA2B1, NONO, ANK2, SEC16A, PPP1R13B, CALM1, IGF2BP3, CACYBP,
DPYSL2, RPLP0, ARAF, PCMT1, AGRN, UBC, BMPR1A, MRPS16, COPB1, GNL3, RPL30, EPHB2, LIMK2, MLLT1, FAM120A, PDHB, NEK11, ASAH1, CSNK2A1, ATP2A2, PRKAB1, PSMD3, PSMD4, RPL12, PSMA4,
EXOSC10, FLII, RPL4, PPL, CCNH, FRYL, PRPSAP1, TNK1, KRT80, CAPRIN1, HSPD1, HNRNPAB, PABPC4, BRD3, PIM1, EEF2, SOD2, NCK1, RPS6KA3, YWHAG, GEMIN4, FSCN1, PDCD5, CAVIN1, TMED9,
PSMD11, RPS8, RPS24, RPL8, PRKCSH, FGFR1, AP2A1, PTK2B, EPHB4, RPL14, PSAT1, TANK, UBA52, PSMA2, JAK2, PSMA6, HNRNPK, DCTPP1, DISC1, AFF4, TRMT112, RPS13, AURKA, H1-1, DNAJC13,
DOK1, FYN, GEMIN5, HSP90AB1, RPS12, LYZ, LAMB2, SIK2, HSPH1, RPL18, BMP2K, CDK3, SFPQ, RRM1, DARS1, ANAPC7, MTREX, RCC2, MAPK14, PTK2, PSMB1, LRRC59, PPP2R1A, GANAB, MYL12A,
RPS26, RARS1, CAMK2D, ACOT8, TUBB2A, FER, TRIM2, SRP14, MARK3, MAP2K2, FUS, SRGAP3, RPL15, DHX9, CDK13, SNX6, EIF3B, SF3B3, NAP1L1, ACAT2, LMNA, TNF, EWSR1, NTRK1, RPL27,
NCK2, ACOX3, YWHAZ, KRT14, PKN1, ALYREF, RPS6, TUBB3, S100A9, TNK2, KRT73, YWHAE, STK10, DCK, GOLGA2, RPL10, MRPL14, PSMC5, SRC, RANGAP1, DDX20, CCT7, ARFGEF2, ACTR2, PRKACA,
CCNT1, LSM14A, KRT5, KRT15, IGF2BP1, KRT13, DLAT, EGFR, RPL18A, DPYSL3, AIMP1, DYNLL1, PSMC1, DDB1, TFG, RPL10A, ANP32A, TRADD, TXN, RPLP1, PFKP, POLR1C, SQSTM1, HNRNPM, RANBP2,
PKN2, EEF1D, MATR3, EIF3I, CDK2, SNRPD3, DYNC1I2, CSE1L, PUF60, GOLGB1, MAP3K3, HSPB1, TTN, TUBB4B, LGALS3BP, DSG1, GSK3B, TFAM, JAK1, SACK1A, TESK2, MAPK8, LARP1, CSNK1D, ATP5F1B,
FBXO22, PLEC, CLTC, ECPAS, IQGAP1, STK33, INPPL1, PSMD2, HNRNPUL1, PRKAG2, ATP5F1A, RPS18, DDR1, PAK4, PPM1E, AIMP2, PSMA1, MRE11, PSMB4, CCT2, RIPK2, RPN2, RPS5, GOT2, YBEY,
CAD, UTRN, TYK2, RPS11, TBKBP1, HEBP1, TNFRSF1A, EPHB1, COQ8A, TNFRSF14, PSMC4, PKN3, HNRNPR, KTN1, BRAF, TBK1, SLC9A1, HSPA1B, PKM, MARK2, RBMX, RBBP7, COL8A1, ANXA1, RPL5,
CSK, NUDC, GAPDH, SNRPB2, ACTG1, HNRNPA3, RPS9, RPS27, PHB1, SRRM2, COPA, DYRK1A, XPO1, KRT6B, TUBA4A, MAP3K7, EIF3J, HIPK1, AKAP9, FASN, ZNF326, ADAM28, ABCD3, TRAF2, COPE,
HSPA5, SMARCE1, NANS, ITGB4, CSNK1A1, PSMC3, PRKDC, UPF1, DHX15, STK3, PRPF6, KRT6A, TCF7L2, TCP1, RPL11, SYK, CLK1, AP2M1, SARS1, MARK4, HNRNPL, ADK, EIF2AK4, SMC2, EFTUD2,
KRT7, NAA15, TUBA1C, HSD17B4, NOP2, MAP4K5, EIF2AK1, SYNE1, PDHA1, IMPDH2

Gene set: TNIK
TRAF2 and NCK interacting kinase. Germinal center kinases (GCKs), such as TNIK, are characterized by an N-terminal kinase domain and a C-terminal GCK domain that serves a regulatory function (Fu et al., 1999 [PubMed 10521462]).[supplied by OMIM, Mar 2008] (NCBI Entrez Gene Database, 23043)
Link: http://www.ncbi.nlm.nih.gov/gene/23043
